cellular response to hormone stimulus
Homo sapiens, Harmonizome dataset GO Biological Process Annotations 2025

Any process that results in a change in state or activity of a cell (in terms of movement, secretion, enzyme production, gene expression, etc.) as a result of a hormone stimulus. (Gene Ontology, GO_0032870)

Link: http://amigo.geneontology.org/amigo/term/GO:0032870
Set type: biological process
Association: gene-biological process associations from curated gene annotations
Measurement: association by literature curation

Genes (90):
CTSB ADRA2A CTSH NR4A3 SLIT3 NR3C1 NCOA4 RAMP1 AVPR1A SFRP1 NKX3-1 ARID5A MGARP CD200R1 NCOA2 OCSTAMP GPR150 HSPA1B SFR1 SLC5A5 NPFFR2 THRB CYP11B2 UCP1 WT1
PROKR2 GNRHR STAT3 SRC INPP5K SOCS2 OXTR UBE2L3 SLIT2 HCRTR1 TFPI LHCGR NCOA1 SERPINB9 AVPR1B MAP4K2 URI1 HSPA1A ATP1A2 ADTRP BRD8 AREG ATP1A4 CCKAR CLDN18
BCAS3 PROKR1 RAMP3 AVPR2 LEP WBP2 NCOA3 ATP1A3 CRHBP AKR1C3 XBP1 GHR TRIM24 NSMF MBD4 RDX CTSS PAX8 ZFP36L1 ROBO2 HSPA8 GPER1 AKR1C1 NPFFR1 QRFPR
MEF2C RAMP2 CYP11B1 CAV1 GPR22 RARA CYP11A1 PELP1 CTSL AKR1C2 STAT5B CACNA1H AKR1C4 SOST ESR1
